microRNA set: synapse organization (GO:0050808)
Species: Rattus norvegicus
Database: miEAA, GO Annotations indirect mature

microRNAs (2):
- rno-miR-195-5p
- rno-miR-200a-3p
